DMBA
Homo sapiens, DSigDB

Evidence: ChEMBL activity

Targets (3):
- ATAD5 (ATPase family AAA domain containing 5): Potency 18348.9 nM
- HIF1A (hypoxia inducible factor 1 subunit alpha): Potency 44668.4 nM
- HSD17B10 (hydroxysteroid 17-beta dehydrogenase 10): Potency 25118.9 nM
